Organism: Homo sapiens
Source: miEAA, GO Annotations indirect mature

microRNAs (70):
- hsa-miR-4667-5p
- hsa-miR-590-3p
- hsa-miR-7158-3p
- hsa-miR-939-5p
- hsa-miR-3199
- hsa-miR-4726-3p
- hsa-miR-499a-3p
- hsa-miR-4700-5p
- hsa-miR-4658
- hsa-miR-27a-3p
- hsa-miR-4279
- hsa-miR-6851-5p
- hsa-miR-3659
- hsa-miR-3140-5p
- hsa-miR-4768-3p
- hsa-miR-24-3p
- hsa-miR-6764-5p
- hsa-miR-1343-5p
- hsa-miR-8089
- hsa-miR-335-5p
- hsa-miR-582-3p
- hsa-miR-365b-5p
- hsa-miR-658
- hsa-miR-6739-5p
- hsa-miR-3175
- hsa-miR-26b-5p
- hsa-miR-4669
- hsa-miR-199a-3p
- hsa-miR-5680
- hsa-miR-493-3p
- hsa-miR-499b-3p
- hsa-miR-6825-5p
- hsa-miR-498-5p
- hsa-miR-6808-5p
- hsa-miR-4722-5p
- hsa-miR-6778-3p
- hsa-miR-3150a-3p
- hsa-miR-342-3p
- hsa-miR-6733-5p
- hsa-miR-8052
- hsa-miR-1915-3p
- hsa-miR-6790-5p
- hsa-miR-365a-5p
- hsa-miR-6747-3p
- hsa-miR-1976
- hsa-miR-3689d
- hsa-miR-25-5p
- hsa-miR-4668-5p
- hsa-miR-93-5p
- hsa-miR-4731-5p
- hsa-miR-205-5p
- hsa-miR-6763-5p
- hsa-miR-3153
- hsa-miR-6840-3p
- hsa-miR-552-3p
- hsa-miR-1203
- hsa-miR-5589-5p
- hsa-miR-219b-3p
- hsa-miR-5571-5p
- hsa-miR-6727-3p
- hsa-miR-1827
- hsa-miR-6893-5p
- hsa-miR-940
- hsa-miR-302f
- hsa-miR-574-5p
- hsa-miR-582-5p
- hsa-miR-4649-3p
- hsa-miR-203b-3p
- hsa-miR-4722-3p
- hsa-miR-15b-5p

microRNA set: positive regulation of dopamine receptor signaling pathway (GO:0060161)
